epididymitis
Homo sapiens, Alliance of Genome Resources disease annotations

Inflammation of the EPIDIDYMIS. Its clinical features include enlarged epididymis, a swollen SCROTUM; PAIN; PYURIA; and FEVER. It is usually related to infections in the URINARY TRACT, which likely spread to the EPIDIDYMIS through either the VAS DEFERENS or the lymphatics of the SPERMATIC CORD.

Identifier: DOID:9402
Synonyms: epididymitides
Parent terms: is a epididymis disease
Evidence codes: IEA electronic annotation

Associated genes (3):
- TNF (tumor necrosis factor): marker via orthology, IEA based on Tnf (Rno)
- IL1B (interleukin 1 beta): marker via orthology, IEA based on Il1b (Rno)
- IL6 (interleukin 6): marker via orthology, IEA based on Il6 (Rno)
